Organism: Caenorhabditis elegans
Source: TFLink, small- and large-scale evidence

Targets (47):
aqp-9, cdc-48.1, cdk-9, chd-7, cox-5A, cup-14, cyc-2.1, dhs-8, egg-5, eif-3.C, ekl-4, epg-7, hal-3, hmg-1.1, hsr-9, hxk-2, ifet-1, ins-39, kin-29, kin-4, lgg-1, mog-4, mtcu-2, myrf-2, nhr-40,
nspc-17, plpp-1.3, pqn-51, puf-9, rpl-11.2, rpl-15, rpl-18A, rpl-3, rpl-35, rps-19, rps-20, rps-3A, scc-2, sec-61.G, srbc-3, syd-2, sym-4, tasp-1, twk-5, ufbp-1, vps-60, wwp-1

Transcription factor: attf-4 (AT hook-containing protein attf-4)
